Disease: Brunner syndrome
Species: Mus musculus
Database: Rat Genome Database disease ontology annotations
Description: An amino acid metabolic disorder characterized by recessive X-linked inheritance, impaired monoamine metabolism, impulsive aggressiveness and mild mental retardation that has material basis in mutation in the MAOA gene on chromosome Xp11.
Identifier: DOID:0060693
Synonyms: BRNRS; MAOA-RELATED CONDITION; monoamine oxidase A deficiency
Parent terms: is a X-linked recessive disease; is a intellectual disability; is a impulse control disorder; is a syndrome; is a amino acid metabolic disorder
Evidence codes: IAGP association of genotype and phenotype; ISO sequence orthology

Genes annotated directly (1):
- Maoa (monoamine oxidase A): IAGP from MouseDO; ISO from OMIM; ISO from ClinVar PMID:16199547; 1 more
